# regulation of hippo signaling

Organism: Xenopus tropicalis
Source: Gene Ontology annotations
Aspect: biological process
Evidence codes: IBA biological aspect of ancestor

Any process that modulates the frequency, rate or extent of hippo signaling.

Genes annotated directly: involved in, IBA (4):
- LOC100485014 (merlin)
- nek8 (NIMA-related kinase 8)
- nf2 (NF2, moesin-ezrin-radixin like (MERLIN) tumor suppressor)
- wwc3 (WWC family member 3)

Further genes annotated to more specific terms (13):
coro7, dlg5, frmd6, limd1, LOC100494953, ptpn14, ptpn21, schip1, sike1, slmap, strip1, strip2, wtip

Identifier: GO:0035330
Synonyms: regulation of hippo signaling pathway
Parent terms: is a regulation of intracellular signal transduction
Regulates: regulates hippo signaling
Child terms with annotated genes: negative regulation of hippo signaling (7); positive regulation of hippo signaling (6)
